Organism: Homo sapiens
Source: ChEA3 tissue library, innate immunity
Content: genes co-expressed with the factor in samples of this tissue

Co-expressed genes (300):
SIX3, DCD, DPP6, ARHGEF26, PLAG1, NAALADL2, MAB21L3, SCYL3, SPATA17, AC004386.4, COL8A1, RP11-324H7.1, OR9Q1, ARID5B, RIC8B, EEF1A1P31, SRGAP1, NMD3, FGF8, NEUROD1, ANK3, FAM107A, RP11-229P13.2, RP11-24B13.2, CNDP1,
AC006509.7, SHISA2, GEMIN6, CTD-2062F14.2, PLD5, SLC13A5, CEP41, UBXN6, RP11-38O23.4, KAT7, ANKS1B, RPS3AP46, SHH, CDH19, HEPACAM, ZNF688, ZNF546, SLC24A2, CLDN11, ERBB3, EYA1, CHST12, RP5-928E24.4, RP11-93O17.2, ZBTB25,
ZNF462, SPP2, EXPH5, RP11-354K4.1, ZNF280B, RP11-484L7.1, MARCKSL1P2, SLC4A1, CRPPA, SKINT1L, RNF152, SAG, PGM5P2, OSBPL6, CCNI2, HNRNPA1P54, FANCD2, GOLGA6L2, AC008565.1, PRRT2, SLC3A1, MGA, RIT1, SLC60A2P1, RPS6KA5,
Z97634.3, RBM22P2, GJD2, ZNF397, ZC3H8, CIBAR1P2, PCDHA5, SHOX, TBC1D8B, WDR43, ASB3, CDIN1, PDZD8, CHST6, RP11-350O14.18, RP5-994D16.11, AC073065.3, REXO1L1P, RNF215, PCDHB1, LETM1, MARVELD3, BTBD9, CCBE1, SPINK9,
PKP2, RAD54L2, RP11-628J14.1, NHSL1, SLC35A3, ETFBKMT, CMB9-22P13.1, GSDMB, PLA2R1, NEK5, MS4A2, ZBTB8B, HOXB13, RP11-290O12.1, RIMS2, BMPR1B, H4C15, RP11-325O24.5, PGBD4, GDPGP1, TMTC3, HLA-V, TMEM144, INPP5F, GSTO2,
ZNF285, KCNJ6, KB-1980E6.2, CYP3A5, FRK, COMP, SCN2B, TRIML2, PPIAL4G, MTND1P23, PDE10A, ANXA8L1, RP11-578F21.4, TTLL5, PRKAR2A, ZNF835, RP11-358L22.2, SCRG1, MIX23, ATAD3C, METTL21A, GOLGA6L22, SLC4A5, CA5A, AC008914.1,
MYLK3, GOLGA6L6, TTC19, MROH7, U2AF1L4, DEPDC4, LIX1, KLHL30, LIPH, MARVELD2, MC2R, MCF2L2, KSR2, NPFFR1, GRAMD4P3, SULT1B1, MECOM, SLC30A7, SYT14, ZNF26, AC009060.1, AC156455.2, AC109486.1, ZNHIT1, GCNT3,
GABBR2, UBE2D4, FBXL17, RP11-814E24.1, MRPS23, RP11-503N18.5, DIP2C-AS1, SLC35G5, ZNF527, HAS2, MIA2, RPSAP48, H2BC26, AFG2A, GUSBP3, TMEM212, SRRM4, PPM1K, NAV3, MGAT4C, SENP5, CDC27P1, SLX4IP, MINAR2, CTD-2521M24.4,
COG8, GPLD1, ADAMTSL3, CNOT7, POTEC, NAP1L6P, RP11-629F19.1, ZNF268, ADAM32, RP11-113I24.1, PCSK5, PTPN14, PIGR, TOGARAM2, FAM221A, KDELR1, RP1-321E8.5, DNAL1, ZBTB8A, SLC9A4, HERC4, METTL8, DNASE1, FBXL18, COL28A1,
RHD, TMPRSS4, EFNA5, KLK2, ALG14, HERC2P8, TCF21, HERC2P5, ZNF829, CFAP74, IRAK1BP1, RP11-451G4.2, IGSF9, FGF12, HNRNPL, PTGR3, KCNB1, CFAP54, RP11-439M15.1, KCNH5, RASEF, NRN1, CYP2C9, AC008132.13, KCNE4,
VSIG10, LMOD3, FAM124A, SLC26A4, CNKSR3, KLRD1, FSIP2, RP11-111M22.2, GANC, CCDC122, KRT26, TRIM59, FAM228B, WDR31, FLRT2, ABCC9, FFAR2, CFAP92, STXBP3, PRSS27, ZNF891, WFDC1, RNFT2, NOPCHAP1, AL023875.1,
CFAP69, LRRC74BNL, SMAD2, ONECUT3, CCDC170, USP8, TMEM45A, MYO15A, CATSPERD, TRIM72, BPHL, WDPCP, NHERF2, RP11-154D6.2, POLR1C, ZNF442, ANKRD30B, CACNA1D, HTN1, ZNF70, RILPL1, FBXO15, GYG2P1, FAM241A, ZNF426

Transcription factor: CPEB1 (cytoplasmic polyadenylation element binding protein 1)
